Microspike
Homo sapiens, Harmonizome dataset COMPARTMENTS Text-mining Protein Localization Evidence Scores 2025

A dynamic, actin-rich projection extending from the surface of a migrating animal cell. (Gene Ontology, GO_0044393)

Link: http://amigo.geneontology.org/amigo/term/GO:0044393
Set type: cellular component
Association: protein-cellular component associations from automated text-mining of biomedical literature
Measurement: association by text-mining

Genes (606):
FSCN1, CDC42, WAS, WASL, VASP, RHOA, FGD4, BAIAP2, VCL, EZR, CTTN, HCLS1, PFN1, MSN, PFN4, FSCN3, PFN3, RAPH1, AKT1, WASF2, FN1, MTSS1, RDX, CFL2, TLN2,
FSCN2, TLN1, MYH14, DIAPH3, FMNL2, SRC, EVL, FMNL3, MCF2, WASF1, PACSIN2, PLEK2, FLNA, PLEK, MYO10, FNBP1, RHOF, ARHGDIA, FLNB, PTK2, IQGAP1, RAC2, TRIP10, RHOC, EGF,
ZYX, EPS8, FZR1, FMNL1, FLNC, ABI1, FGD1, BAIAP2L1, RABIF, CRMP1, RHOB, PLS3, EPB41, NEXN, TOX4, NCK1, LIMK1, NGF, RTKN, CDH17, MKLN1, RHOV, ABI2, THBS1, TIAM1,
CDC42BPA, DBN1, VAV1, AMPH, RHOD, PACSIN1, CHN1, GSN, SCIN, GAPDH, BIN1, SCRN3, BAIAP2L2, STRIP2, CRK, PALM, ABL1, RHOG, WASF3, SLCO6A1, ROCK1, GRB2, FGD3, PACSIN3, VILL,
STRIP1, BRK1, RNASE1, FBF1, KLHDC1, VTN, PIK3CG, FNBP1L, SYNGAP1, BCAR1, CDH2, MYOC, CYFIP2, ENAH, PIK3CA, PIK3CB, KNG1, NHERF1, SH3PXD2A, CLSTN1, SDC2, DOCK1, APBB1IP, CTNNB1, WIPF1,
CAPZA2, FES, PLS1, EFHD2, MARCKS, ITGB1, CARMIL1, RHOU, ACTN3, VAV2, PKN2, PXDNL, PXDN, VAV3, ARHGAP35, C1QTNF8, CDC42EP4, NHSL1, ARHGAP1, CD44, NF2, DNM2, PPP1R12A, ITSN2, RHOQ,
CALD1, FBXL18, RHOH, GAP43, MRAS, ARPC3, ASAP1, SRGAP2, CAPZA1, LGALS4, PREX1, MMP9, SYNE2, EGFR, CRKL, PJA1, WHAMM, CSPG4, ARHGEF2, PLPPR5, WIPF2, MUC4, FGF13, RAP1B, ESPN,
MMP2, CALM3, TMIGD1, EPHA1, NCK2, MYC, JUN, ITSN1, RND3, ABL2, RALGPS2, IGF1, CAPZB, TWF2, FYN, NCKAP1L, FCHSD2, ARPC5, TGFB1, TMOD4, LGALS8, ARHGAP33, MAPK3, NTN1, LIMA1,
ARF6, RAB35, SLCO1B1, MYO1E, CSK, PTK2B, ARPC2, JMY, ARHGDIB, ILK, PIK3C3, NRBP1, BRF1, DAAM1, ACTR2, PPP1R9A, INSR, MTSS2, PTGFRN, PALLD, PKP4, ARHGEF25, RPS6KA6, TMOD3, EHD2,
ACTN1, PIEZO1, MYO5A, IGF1R, FCHO2, SNAI1, PTPN12, ERBB2, COBL, TNK2, FHOD1, MYH10, CALML6, CALML4, CALML3, CTNND1, CALML5, WSB1, SPEF1, ARHGEF7, LIMK2, MAP2K1, SNX9, EFNB3, ACAP1,
NAA80, DOK2, RAP1GAP, EFNB1, ECT2, MMP14, ITGA8, FGF18, UBTD1, INS, TNF, ARHGEF28, SRGAP1, TMOD1, ARHGEF12, KLHDC2, CLIP1, TJP1, TMOD2, PHPT1, TP53, SDC3, CDH5, SEMA3A, CLNS1A,
RNF113B, FGF22, FGF16, FGF6, MYO1B, KLHL31, FGF8, FGF20, MACF1, CAMK2B, SRRD, FGF17, ACTN2, TNS1, FGF3, EHD3, PLAUR, FGF5, SOS1, LRPAP1, IVNS1ABP, WTIP, FGF9, YES1, MYO1A,
PLEC, ZNF500, FGF7, CMIP, ARHGDIG, FGF4, CAV1, ARHGAP6, NOSTRIN, FGF10, PSTPIP1, RNF151, LATS1, PSTPIP2, ACTA1, PLAU, RNPEPL1, IL1B, NTRK1, IGSF8, RASGRF1, ICAM1, ICAM2, ARHGEF17, ZAP70,
SHC1, PPP1R9B, PRPF40A, THNSL1, LIMD1, CDK5, ARHGEF6, MTPN, GABBR2, RAPGEF1, MTOR, CXCL12, EIF3A, IQGAP2, EPS15, TRIM74, PRKCQ, STARD13, MYLK, DYDC1, BDNF, RFPL3, CBLL2, CORO7-PAM16, RFPL2,
NES, CSRP2, NGFR, MAGEH1, PDPN, WDSUB1, LGALS3, ARFIP2, ARHGAP18, ITGA5, SDC1, DYDC2, MARCHF3, VEGFD, CDH11, PROM1, SNAI2, RNF215, TNS4, GPR150, ARHGAP40, NCKAP1, RAB11A, ESR1, CYFIP1,
VCAM1, ARHGEF16, ARF3, STK24, RPS6KA1, LCP2, TNS2, RBM3, LAMA4, KDR, ARHGAP17, RAB5A, GSK3B, SNX18, ZEB1, SOS2, ARHGEF11, LRSAM1, RLN2, GFAP, GTPBP4, PTEN, EFNB2, APBB1, HECTD3,
DPYSL2, MMP16, CD28, ARF1, PELP1, PRKACG, STAT3, IL6, CAMK2A, AKAP5, ZNF710, PRKCA, PRKACB, SPNS1, DMTN, RRAS, MPZ, CXCL8, PARD6B, RNF214, ACTN4, CLASP2, RHOJ, RALA, PDE4A,
FYB1, CSRP1, KLHDC7A, RFPL1, WDR1, CD2, CYTH3, TMSB4X, TWIST2, RAP2B, SYNJ2, PECAM1, TRIML1, SH3KBP1, GAS7, TMPRSS12, LIM2, LONRF3, ARF4, TJP2, ISL1, THBS4, NHERF2, EHBP1, DIAPH1,
AJUBA, SDC4, FGFRL1, UEVLD, TNS3, ARL6IP5, RAB4A, RNF148, ACTG1, SPTAN1, FBXO38, RTN4, GJA1, VPS72, ARHGEF3, RNF44, GPKOW, PIKFYVE, MAGED1, CTBP1, TRIM60, RAP1A, MYO9B, PKN1, SLC8A2,
CD2AP, GNA12, NHSL2, RNF208, ICAM3, TRIM42, LONRF2, PDGFB, AKAP13, ARHGAP32, TCHP, METAP2, POTEF, ARC, STK26, PTPRD, TUBA4A, EPHA4, FBXL14, CABLES1, PARD6G, LAMP1, KCNC4, KANK1, DPP7,
TRIM49, NANOS3, RNF141, CIAO2B, GMPR2, RXFP1, RNF133, MT1HL1, POFUT1, ITGAV, TRIM48, RAB8A, AKAP12, LACC1, SHH, OTUD7B, TUBB2A, LPAR1, ZFAND4, ARFIP1, F7, RBFOX3, ASAP3, TMEM97, RAB13,
CD8A, ZNF677, ARHGEF1, TPM2, RAB11FIP1, LONRF1, CCL19, APP, HSPG2, ARL16, RPS25, CCSER2, AIF1, EPS8L2, GDNF, CARMIL2, CASP3, F11R, SLC25A13, ROBO1, ARHGAP11A, MSX2, CD34, MYH13, PRG2,
MFAP3, CCDC177, MYLK3, ERBB3, PLEKHG4, PGK1, OPHN1, COMP, TMEM92, RASAL2, SDK1, PDXP, RTN4RL2, TPD52L3, HSPB1, NECTIN1, EEA1, ARF5, TSC2, AFDN, EFHD1, TGFA, YAP1, PJA2, IFNG,
FAM220A, C1GALT1, TWF1, GDI2, RAB28, STARD8, CLIP2, MYO5C, FOXI2, DOCK9, SLC8A3, RNF150, NRG1, RPS6KA3, BUB1B-PAK6, TNFRSF19, DHX57, ANP32B, DPYSL3, GIT1, CORO1A, NDEL1, CCL2, VEGFC, NKX1-2,
S1PR2, PTPN11, NOD1, DAAM2, UBOX5, VIPAS39
